Lymphoid cell:Peripheral Blood
Homo sapiens, Enrichr library CellMarker Augmented 2021

Set type: marker genes of a cell type
Resource: http://biocc.hrbmu.edu.cn/CellMarker/

Genes (99):
ABCD2, ARHGAP9, BCL11A, BLK, BTK, CACNA1E, CD180, CD19, CD22, CD300A, CD37, CD79A, CD79B, CELF2, CLEC17A, CMTM5, CPNE5, CX3CR1, CYBB, DTX1, ELMO1, EVL, FCER2, FCRL1, FCRL2,
FCRL3, FGR, GAPT, GAS7, GLT1D1, GNG2, GNG7, HCK, HRH2, HVCN1, IGHD, IGHM, IGKC, IGKV4-1, IGLC2, IGLC3, IGLL5, IGLV1-44, IKZF1, IL10RA, IRF8, KCNA2, KCNA3, KIF21B, KLHL14,
LAMP5, LILRA1, LILRA4, LILRB1, LILRB2, LINGO3, LY86, MEF2C, MLC1, MNDA, MPEG1, MS4A1, MS4A14, NAPSB, NCAM1, NCF1, NCF1B, NCF1C, NFAM1, OLIG1, P2RX1, P2RY13, PARVG, PAX5, PDE1B,
PHACTR1, PLEK, PLEKHO1, PLXNC1, PNOC, PPP1R16B, PRKCB, PTPRO, RASGRP2, RASSF2, RNF175, SEZ6L, SH2D3C, SIGLEC10, SPI1, SPOCK2, SSTR3, TAGAP, TBX21, TCL1A, TLR10, TLR7, TNFRSF13B, WDFY4
